Lung v1-L1-Proliferating Macrophage
Homo sapiens, Enrichr library Azimuth 2023

Set type: marker genes of a cell type
Resource: https://azimuth.hubmapconsortium.org/

Genes (9):
CDK1, KPNA2, NUSAP1, STMN1, TPX2, UBE2C, TYMS, BIRC5, ANLN
